Organism: Danio rerio
Source: Gene Ontology annotations
Aspect: biological process
Evidence codes: IEA electronic annotation; IMP mutant phenotype

Genes annotated directly (2):
- llgl2 (LLGL scribble cell polarity complex component 2): acts upstream of or within, IMP PMID:19911055
- sdhaf2 (succinate dehydrogenase complex assembly factor 2): involved in, IEA

Further genes annotated to more specific terms (1):
- rgs2 (regulator of G protein signaling 2)

GO term: negative regulation of epithelial to mesenchymal transition
Any process that decreases the rate, frequency, or extent of epithelial to mesenchymal transition. Epithelial to mesenchymal transition where an epithelial cell loses apical/basolateral polarity, severs intercellular adhesive junctions, degrades basement membrane components and becomes a migratory mesenchymal cell.
Identifier: GO:0010719
Parent terms: is a regulation of epithelial to mesenchymal transition; is a negative regulation of cell differentiation; is a negative regulation of multicellular organismal process
Regulates: negatively regulates epithelial to mesenchymal transition
Child terms with annotated genes: negative regulation of neural crest formation (1)
